Organism: Mus musculus
Source: Enrichr library MGI Mammalian Phenotype 2017
Set type: genes associated with a phenotype

Genes (17):
B4gat1, Bhlhe22, Celsr3, Dmrta2, Epha8, Fbxo45, Fzd3, Hoxb13, Htt, Klf7, Nmnat2, Pitx2, Prickle1, Pura, Sema3f, Sim1, Tor1a

Gene list: MP:0000778 abnormal nervous system tract morphology
